GO term: histone H3K4me/H3K4me2/H3K4me3 demethylase activity
Species: Xenopus laevis
Database: Gene Ontology annotations
Description: Catalysis of the removal of a methyl group from a tri, a di or a monomethyl-lysine residue at position 4 of the histone H3 protein. This is a dioxygenase reaction that is dependent on Fe(II) and 2-oxoglutarate.
Identifier: GO:0034647
Synonyms: histone demethylase activity (H3-K4-me3 specific); histone demethylase activity (H3-trimethyl-K4 specific); histone H3-tri/di/monomethyl-lysine-4 demethylase activity
Parent terms: is a 2-oxoglutarate-dependent dioxygenase activity; is a histone H3K4 demethylase activity
Aspect: molecular function
Evidence codes: IEA electronic annotation

Genes annotated directly: enables, IEA (4):
- kdm5a.L (lysine demethylase 5A L homeolog)
- kdm5b.S (lysine demethylase 5B S homeolog)
- kdm5c.S (lysine demethylase 5C S homeolog)
- kdm5c.L (lysine demethylase 5C L homeolog)
